Kinase: ROCK2 (Rho associated coiled-coil containing protein kinase 2)
Species: Homo sapiens
Database: KEA3, PTMsigDB library
Content: substrates from PTMsigDB

Substrates (14):
- PPP1R12A (protein phosphatase 1 regulatory subunit 12A)
- APP (amyloid beta precursor protein)
- DPYSL2 (dihydropyrimidinase like 2)
- BACE1 (beta-secretase 1)
- CNN3 (calponin 3)
- SLC9A1 (solute carrier family 9 member A1)
- PPP1R14B (protein phosphatase 1 regulatory inhibitor subunit 14B)
- NFATC1 (nuclear factor of activated T cells 1)
- DAB2 (DAB adaptor protein 2)
- SH3GL2 (SH3 domain containing GRB2 like 2, endophilin A1)
- EEF1A1 (eukaryotic translation elongation factor 1 alpha 1)
- LIMK2 (LIM domain kinase 2)
- PPP1R14A (protein phosphatase 1 regulatory inhibitor subunit 14A)
- SORL1 (sortilin related receptor 1)
